GO Biological Process Annotations 2023
Organism: Homo sapiens
Source: Harmonizome
curated annotations of genes with biological processes

## regulation of estradiol secretion
Genes: CYP19A1, SPP1

## polyadenylation-dependent ncRNA catabolic process
The chemical reactions and pathways resulting in the breakdown of a noncoding RNA (ncRNA) molecule, initiated by the enzymatic addition of a sequence of adenylyl residues (polyadenylation) at the 3' end the target ncRNA. (Gene Ontology, GO_0043634)
Genes: TENT4B

## regulation of gamma-aminobutyric acid secretion
Any process that modulates the frequency, rate or extent of the regulated release of gamma-aminobutyric acid. (Gene Ontology, GO_0014052)
Genes: TRH

## endodermal digestive tract morphogenesis
The process in which the anatomical structures of the endodermal digestive tract are generated and organized. The endodermal digestive tract includes those portions of the digestive tract that are derived from endoderm. (Gene Ontology, GO_0061031)
Genes: ID2, SOX17

## calcitriol biosynthetic process from calciol
Conversion of vitamin D3 from its largely inactive form (calciol, also called cholecalciferol) into a hormonally active form (calcitriol). Conversion requires 25-hydroxylation of calciol in the liver to form calcidiol, and subsequent 1,alpha-hydroxylation of calcidiol in the kidney to form calcitriol. (Gene Ontology, GO_0036378)
Genes: CYP27A1, CYP27B1, CYP2R1

## peptidyl-serine octanoylation
The octanoylation of peptidyl-serine to form peptidyl-O3-octanoyl-L-serine, typical of the protein ghrelin. (Gene Ontology, GO_0018191)
Genes: MBOAT4

## response to interleukin-13
Any process that results in a change in state or activity of a cell or an organism (in terms of movement, secretion, enzyme production, gene expression, etc.) as a result of an interleukin-13 stimulus. (Gene Ontology, GO_0035962)
Genes: ALOX15, SHPK

## ribonucleoside monophosphate metabolic process
The chemical reactions and pathways involving a ribonucleoside monophosphate, a compound consisting of a nucleobase linked to a ribose sugar esterified with phosphate on the sugar. (Gene Ontology, GO_0009161)
Genes: ADK

## negative regulation of icosanoid secretion
Any process that stops, prevents, or reduces the frequency, rate or extent of the controlled release of an icosanoid from a cell. (Gene Ontology, GO_0032304)
Genes: CYP4F2, PLA2R1

## CAAX-box protein maturation
Genes: RAP1GDS1, RCE1, USP17L2, ZMPSTE24

## GDP-mannose metabolic process
The chemical reactions and pathways involving GDP-mannose, a substance composed of mannose in glycosidic linkage with guanosine diphosphate. (Gene Ontology, GO_0019673)
Genes: GFUS, GMDS, GMPPB, MPI, PMM1, PMM2

## butyryl-CoA catabolic process
Genes: NUDT19, NUDT7, NUDT8

## cysteine biosynthetic process from serine
Genes: CBS

## primary amino compound biosynthetic process
The chemical reactions and pathways resulting in the formation of primary amino compound. (Gene Ontology, GO_1901162)
Genes: AGMAT, AZIN2, DDC, TPH1

## regulation of melanosome transport
Any process that modulates the frequency, rate or extent of melanosome transport. (Gene Ontology, GO_1902908)
Genes: CDH3

## phagosome acidification
Any process that reduces the pH of the phagosome, measured by the concentration of the hydrogen ion. (Gene Ontology, GO_0090383)
Genes: RAB20, RAB38, RAB39A, RAB7A, SLAMF8, SLC4A7

## metanephric capsule development
The process whose specific outcome is the progression of the metanephric capsule over time, from its formation to the mature structure. The metanephric capsule is the tough fibrous layer surrounding the metanephros, covered in a thick layer of perinephric adipose tissue. It provides some protection from trauma and damage. (Gene Ontology, GO_0072213)
Genes: FOXD1

## purine deoxyribonucleoside triphosphate catabolic process
The chemical reactions and pathways resulting in the breakdown of purine deoxyribonucleoside triphosphate, a compound consisting of a purine base linked to a deoxyribose sugar esterified with triphosphate on the sugar. (Gene Ontology, GO_0009217)
Genes: NUDT15, NUDT16, SAMHD1

## N-terminal peptidyl-proline dimethylation
The methylation of the N-terminal proline of proteins to form the derivative N,N-dimethyl-L-proline. (Gene Ontology, GO_0018016)
Genes: NTMT1

## negative regulation of cellular pH reduction
Any process that stops, prevents, or reduces the frequency, rate, or extent of a process that reduces the internal pH of a cell. (Gene Ontology, GO_0032848)
Genes: BCL2

## spermine metabolic process
The chemical reactions and pathways involving spermine, a polybasic amine found in human sperm, in ribosomes and in some viruses, which is involved in nucleic acid packaging. Synthesis is regulated by ornithine decarboxylase which plays a key role in control of DNA replication. (Gene Ontology, GO_0008215)
Genes: AMD1, PAOX, SLC38A2, SMS

## positive regulation of cyclic-nucleotide phosphodiesterase activity
Any process that activates or increases the frequency, rate or extent of cyclic nucleotide phosphodiesterase activity, the catalysis of the reaction: nucleotide 3',5'-cyclic phosphate + H2O = nucleotide 5'-phosphate. (Gene Ontology, GO_0051343)
Genes: CALM1, CALM2, CALM3, RACK1

## regulation of urothelial cell proliferation
Any process that modulates the frequency, rate or extent of urothelial cell proliferation. (Gene Ontology, GO_0050675)
Genes: FGF10

## regulation of epithelial tube formation
Genes: EGF, FGF2, MMRN2, PIK3CD

## cyanate catabolic process
The chemical reactions and pathways resulting in the breakdown of cyanate, NCO-, the anion of cyanic acid. (Gene Ontology, GO_0009440)
Genes: MPST, TST

## gamma-aminobutyric acid metabolic process
The chemical reactions and pathways involving gamma-aminobutyric acid (GABA, 4-aminobutyrate), an amino acid which acts as a neurotransmitter in some organisms. (Gene Ontology, GO_0009448)
Genes: ABAT, ALDH1A1, ALDH5A1, GAD1, GAD2, SLC38A1

## maintenance of ER location
Any process in which the endoplasmic reticulum is maintained in a specific location within a cell and prevented from moving elsewhere. (Gene Ontology, GO_0051685)
Genes: GCOM1, POLR2M

## peristalsis
A wavelike sequence of involuntary muscular contraction and relaxation that passes along a tubelike structure, such as the intestine, impelling the contents onwards. (Gene Ontology, GO_0030432)
Genes: DCANP1, DRD2, GDNF, NEUROG1, TIFAB

## isopentenyl diphosphate biosynthetic process, mevalonate pathway
The chemical reactions and pathways resulting in the formation of isopentenyl diphosphate, via the intermediate mevalonate. This pathway converts acetate, in the form of acetyl-CoA, to isopentenyl diphosphate (IPP), the fundamental unit in isoprenoid biosynthesis, through a series of mevalonate intermediates. (Gene Ontology, GO_0019287)
Genes: MVD, MVK, PMVK

## negative regulation of stem cell proliferation
Any process that stops, prevents or reduces the frequency, rate or extent of stem cell proliferation. (Gene Ontology, GO_2000647)
Genes: FBLN1, KDF1

